Relations of Homo sapiens GOLGA4 in curated interaction databases, through Pathway Commons

GOLGA4 interacts with AAR2 (BioGRID) [PMID 28515276]; ACACA (BioGRID) [PMID 35831314]; ACADSB (BioGRID) [PMID 33961781]; ACE2 (BioGRID) [PMID 34709727]; ADRA2B (BioGRID) [PMID 26811329]; ADRM1 (BioGRID) [PMID 35831314]; ANKFY1 (BioGRID) [PMID 34079125]; ANKRD27 (IntAct) [PMID 22705394]; APP (BioGRID) [PMID 21832049]; ARL1 (BIND/BioGRID/HPRD) [PMID 11303027, 12972563, 14580338, 14718928, 35844135]; ARL15 (BioGRID) [PMID 35844135]; ARL3 (BioGRID/HPRD) [PMID 11303027]; ARL5A (BioGRID) [PMID 35844135]; ASAH1 (BioGRID) [PMID 35831314]; ATG12 (BioGRID) [PMID 34079125]; ATG9A (BioGRID) [PMID 34369648]; ATP5MC3 (IntAct/BioGRID) [PMID 28514442]; B3GAT1 (BioGRID) [PMID 34079125]; BAP1 (BioGRID) [PMID 34591877]; BCAR1 (BioGRID) [PMID 33001583]; BET1 (IntAct/BioGRID) [PMID 29568061]; BIRC3 (BioGRID) [PMID 30948266]; BIRC6 (IntAct) [PMID 18329369]; BMP1 (IntAct/BioGRID) [PMID 28514442, 33961781]; BZW1 (BioGRID) [PMID 35831314].
GOLGA4 interacts with CAD (BioGRID) [PMID 35831314]; CCAR2 (BioGRID) [PMID 35831314]; CFTR (IntAct) [PMID 36012204]; CIP2A (BioGRID) [PMID 34145035]; CIT (BioGRID) [PMID 31586073]; CLU (IntAct) [PMID 31413325]; CLUAP1 (BioGRID) [PMID 33961781]; CPSF6 (BioGRID) [PMID 35831314]; CTCF (BioGRID) [PMID 35831314]; DIABLO (BioGRID) [PMID 35941108]; DIRAS3 (BioGRID) [PMID 34079125]; DNAJA1 (BioGRID) [PMID 33961781, 35831314]; DNAJB1 (BioGRID) [PMID 35271311]; DNAJC5 (BioGRID) [PMID 33957083]; DTNB (BioGRID) [PMID 33961781]; EBAG9 (BioGRID) [PMID 34079125]; EFTUD2 (BioGRID) [PMID 28515276]; EIF4ENIF1 (BioGRID) [PMID 34133714]; EIF4G1 (BioGRID) [PMID 35831314]; ELOVL5 (BioGRID) [PMID 34079125]; EML4 (BioGRID) [PMID 35831314]; ESR2 (IntAct) [PMID 21182203]; EXOC1 (IntAct/BioGRID) [PMID 17043677, 28514442, 31413325, 33961781]; EZH2 (BioGRID) [PMID 36517590]; FAXC (BioGRID) [PMID 33961781].
GOLGA4 interacts with FHIP2A (IntAct/BioGRID) [PMID 34882091]; FHIP2B (IntAct/BioGRID) [PMID 34882091]; FIBP (BioGRID) [PMID 33961781]; FURIN (BioGRID) [PMID 34709727]; GAPVD1 (BioGRID) [PMID 35831314]; GBP7 (BioGRID) [PMID 33961781]; GEMIN5 (IntAct/BioGRID) [PMID 26496610]; GJA1 (BioGRID) [PMID 34079125]; GJD3 (BioGRID) [PMID 34079125]; GOLGA1 (BioGRID) [PMID 34079125]; GOLGA3 (BioGRID) [PMID 35831314]; GOLGB1 (IntAct/BioGRID) [PMID 30021884]; GSPT1 (BioGRID) [PMID 35831314]; HDAC1 (BioGRID) [PMID 35831314]; HDAC2 (BioGRID) [PMID 30737378, 35831314]; HNF4A (BIND) [PMID 14988562]; HNRNPD (IntAct/BioGRID) [PMID 26496610]; HNRNPF (BioGRID) [PMID 35831314]; HNRNPL (BioGRID) [PMID 28611215]; HSPA5 (BioGRID) [PMID 35831314]; HSPH1 (BioGRID) [PMID 35831314]; IFITM1 (BioGRID) [PMID 34709727]; IFITM3 (BioGRID) [PMID 34709727]; IMPDH2 (BioGRID) [PMID 35831314]; INTS14 (IntAct/BioGRID) [PMID 26496610].
GOLGA4 interacts with IPO5 (BioGRID) [PMID 35831314]; IQGAP1 (BioGRID) [PMID 35831314]; KCNK3 (IntAct) [PMID 36012204]; KIF5B (BioGRID) [PMID 35831314]; KLC1 (BioGRID) [PMID 35831314]; KPNA2 (BioGRID) [PMID 35831314]; KRT7 (BioGRID) [PMID 33961781]; KTI12 (BioGRID) [PMID 33417976]; LAMP2 (BioGRID) [PMID 34079125]; LAMP3 (BioGRID) [PMID 34079125]; LAMTOR1 (BioGRID) [PMID 34079125]; LCK (BioGRID) [PMID 34079125]; LIMD1 (IntAct/BioGRID) [PMID 26186194, 28514442, 33961781]; LIN54 (IntAct) [PMID 17531812]; LRPPRC (BioGRID) [PMID 35831314]; MACF1 (BIND/HPRD) [PMID 15265687]; MAGOH (IntAct/BioGRID) [PMID 26496610]; MCC (IntAct) [PMID 17353931]; METTL26 (BioGRID) [PMID 33961781]; MOV10 (BioGRID) [PMID 35831314]; MSX2 (BioGRID) [PMID 35356984]; MYC (BioGRID) [PMID 29467282]; MYH10 (BioGRID) [PMID 35831314]; MYH9 (BioGRID) [PMID 35831314]; MYL12A (BioGRID) [PMID 35831314].
GOLGA4 interacts with MYO10 (BioGRID) [PMID 36861887]; NAPA (BioGRID) [PMID 35831314]; NCAPD2 (BioGRID) [PMID 35831314]; NCAPG (BioGRID) [PMID 35831314]; NCAPH (BioGRID) [PMID 35831314]; NDN (IntAct) [PMID 17353931]; NDUFAF1 (BioGRID) [PMID 33961781]; NECAB2 (IntAct/BioGRID) [PMID 28514442]; NOL11 (IntAct/BioGRID) [PMID 26186194, 28514442, 33961781]; NOLC1 (BioGRID) [PMID 33961781]; NUP155 (BioGRID) [PMID 34079125]; OBI1 (BioGRID) [PMID 29395067]; PABPC1 (BioGRID) [PMID 35831314]; PBK (BioGRID) [PMID 35831314]; PFN1 (BioGRID) [PMID 34079125]; PIH1D1 (BioGRID) [PMID 28515276]; PLEKHG6 (IntAct/BioGRID) [PMID 32203420]; POGLUT2 (IntAct/BioGRID) [PMID 30021884]; PPM1H (IntAct/BioGRID) [PMID 27880917]; PPP2CB (BioGRID) [PMID 35831314]; PPP2R1A (BioGRID) [PMID 35831314]; PPP2R2A (BioGRID) [PMID 35831314]; PPP6R3 (BioGRID) [PMID 35831314]; PRKAR2A (BioGRID) [PMID 35831314]; PRKCI (BioGRID) [PMID 35831314].
GOLGA4 interacts with PRKN (BioGRID) [PMID 35256949]; PRMT1 (BioGRID) [PMID 35831314]; PRMT5 (BioGRID) [PMID 35831314]; PRPF8 (BioGRID) [PMID 28515276]; PSMA2 (BioGRID) [PMID 35831314]; PSMA3 (BioGRID) [PMID 35831314]; PSMA7 (BioGRID) [PMID 35831314]; PSMB7 (BioGRID) [PMID 35831314]; PSMC1 (BioGRID) [PMID 35831314]; PSMC2 (BioGRID) [PMID 35831314]; PSMC3 (BioGRID) [PMID 35831314]; PSMC5 (BioGRID) [PMID 35831314]; PSMC6 (BioGRID) [PMID 35831314]; PSMD1 (BioGRID) [PMID 35831314]; PSMD10 (BioGRID) [PMID 35831314]; PSMD12 (BioGRID) [PMID 35831314]; PSMD13 (BioGRID) [PMID 35831314]; PSMD2 (BioGRID) [PMID 35831314]; PSMD3 (BioGRID) [PMID 35831314]; PSMD6 (BioGRID) [PMID 35831314]; PSMD7 (BioGRID) [PMID 35831314]; PTPRN2 (IntAct/BioGRID) [PMID 27880917]; PXMP2 (BioGRID) [PMID 34079125]; PXN (BioGRID) [PMID 34079125]; RAB11A (BioGRID) [PMID 34079125].
GOLGA4 interacts with RAB2A (BioGRID) [PMID 34079125]; RAB4A (BioGRID) [PMID 34079125, 37232246]; RAB6A (HPRD) [PMID 10209123]; RAB7A (BioGRID) [PMID 34432599]; RAB9A (BioGRID) [PMID 34079125]; RABEPK (BioGRID) [PMID 33961781]; RAC2 (BioGRID) [PMID 31871319]; RAC3 (BioGRID) [PMID 31871319]; RALBP1 (IntAct/BioGRID) [PMID 28514442, 33961781]; RBBP7 (BioGRID) [PMID 35831314]; REEP5 (BioGRID) [PMID 34079125]; RFWD3 (IntAct/BioGRID) [PMID 30021884]; RHOA (BioGRID) [PMID 31871319]; RHOC (BioGRID) [PMID 31871319]; RHOD (BioGRID) [PMID 31871319]; RHOG (BioGRID) [PMID 31871319]; RHOH (BioGRID) [PMID 31871319]; RND2 (BioGRID) [PMID 31871319]; RNH1 (BioGRID) [PMID 35831314]; RO60 (BioGRID) [PMID 35831314]; RTN1 (IntAct) [PMID 25543119]; RUVBL1 (BioGRID) [PMID 35831314]; RUVBL2 (BioGRID) [PMID 35831314]; S100A10 (IntAct/BioGRID) [PMID 30021884]; SCAF1 (IntAct/BioGRID) [PMID 30021884].
GOLGA4 interacts with SERPINB2 (BioGRID) [PMID 33961781]; SERPINB5 (BioGRID) [PMID 16049007]; SGF29 (BioGRID) [PMID 33961781]; SLCO1A2 (BioGRID) [PMID 28514442, 33961781]; SMARCC1 (BioGRID) [PMID 35831314]; SMC2 (BioGRID) [PMID 35831314]; SMC4 (BioGRID) [PMID 35831314]; SMYD2 (IntAct/BioGRID) [PMID 26186194, 28514442, 33961781]; SNRPD2 (BioGRID) [PMID 35831314]; SPAG9 (BioGRID) [PMID 35831314]; STX4 (BioGRID) [PMID 34079125]; STX6 (BioGRID) [PMID 34079125]; STX7 (BioGRID) [PMID 34079125]; SYCE1 (BioGRID) [PMID 33961781]; TAF6 (BioGRID) [PMID 35831314]; TGM2 (BioGRID) [PMID 35831314]; TGOLN2 (IntAct/BioGRID) [PMID 29568061]; THOC5 (BioGRID) [PMID 35831314]; TIMELESS (BioGRID) [PMID 35831314]; TKT (IntAct/BioGRID) [PMID 28514442]; TMEM63B (IntAct/BioGRID) [PMID 26496610]; TMOD1 (BioGRID) [PMID 34079125]; TMT1A (BioGRID) [PMID 34079125]; TNIK (IntAct/BioGRID) [PMID 17043677, 31413325]; TP63 (IntAct/BioGRID) [PMID 20085233].
GOLGA4 interacts with TPM3 (BioGRID) [PMID 35831314]; TRAF3IP1 (IntAct/BioGRID) [PMID 17043677, 31413325]; TRIM67 (BioGRID) [PMID 36215168]; TRNT1 (BioGRID) [PMID 33961781]; TSC1 (IntAct/BioGRID) [PMID 30021884]; TXN (BioGRID) [PMID 35831314]; U2AF2 (BioGRID) [PMID 35831314]; UBA2 (BioGRID) [PMID 35831314]; UBR7 (IntAct/BioGRID) [PMID 26186194, 28514442]; USP5 (BioGRID) [PMID 35831314]; UTP4 (IntAct/BioGRID) [PMID 26186194, 28514442, 33961781]; VHL (IntAct/BioGRID) [PMID 26496610]; VIM (BioGRID) [PMID 35831314]; VIRMA (BioGRID) [PMID 29507755]; VPS35 (BioGRID) [PMID 29893854]; WASHC3 (IntAct/BioGRID) [PMID 28514442, 33961781]; XRCC5 (BioGRID) [PMID 35831314]; YWHAH (IntAct/BioGRID) [PMID 36931259]; ZER1 (IntAct/BioGRID) [PMID 26186194, 28514442, 33961781]; ZFPL1 (BioGRID) [PMID 34079125].